GO term: axonemal dynein complex assembly
Species: Xenopus tropicalis
Database: Gene Ontology annotations
Description: The aggregation, arrangement and bonding together of a set of components to form an axonemal dynein complex, a dynein complex found in eukaryotic cilia and flagella, in which the motor domain heads interact with adjacent microtubules to generate a sliding force which is converted to a bending motion.
Identifier: GO:0070286
Synonyms: dynein arm assembly
Parent terms: is a protein-containing complex assembly; part of axoneme assembly
Child terms with annotated genes: outer dynein arm assembly (12); inner dynein arm assembly (6)
Aspect: biological process
Evidence codes: IBA biological aspect of ancestor; IEA electronic annotation; ISS sequence or structural similarity

Genes annotated directly (7):
- dnaaf19 (dynein axonemal assembly factor 19): acts upstream of or within, IEA
- ccdc39 (coiled-coil domain 39 molecular ruler complex subunit): acts upstream of or within, ISS
- dnaaf10 (dynein axonemal assembly factor 10): acts upstream of or within, ISS
- ttc12 (tetratricopeptide repeat domain 12): involved in, IBA
- dnaaf2 (dynein, axonemal, assembly factor 2): acts upstream of or within, IEA
- daw1 (dynein assembly factor with WDR repeat domains 1): acts upstream of or within, IEA
- dnaaf11 (dynein axonemal assembly factor 11): acts upstream of or within, ISS

Genes annotated directly: acts upstream of or within, IEA | involved in, IBA (4):
- dnaaf3 (dynein, axonemal, assembly factor 3)
- dnaaf6 (dynein axonemal assembly factor 6)
- drc1 (dynein regulatory complex subunit 1)
- drc2 (dynein regulatory complex subunit 2)

Further genes annotated to more specific terms (11):
- dnaaf4 (dynein axonemal assembly factor 4)
- dnaaf5 (dynein, axonemal, assembly factor 5)
- dnai1 (dynein, axonemal, intermediate chain 1)
- dnai2 (dynein axonemal intermediate chain 2)
- dnai3 (dynein axonemal intermediate chain 3)
- dnal1 (dynein, axonemal, light chain 1)
- lrrc61 (leucine rich repeat containing 61)
- odad1 (outer dynein arm docking complex subunit 1)
- odad3 (outer dynein arm docking complex subunit 3)
- odad4 (outer dynein arm docking complex subunit 4)
- zmynd10 (zinc finger MYND-type containing 10)
